heparin cofactor II deficiency
Xenopus laevis, Alliance of Genome Resources disease annotations

A thrombophilia characterized by increased risk of thromboembolism that has material basis in heterozygous mutation in the HCF2 gene on chromosome 22q11.21.

Identifier: DOID:0111901
Synonyms: HCF 2 deficiency; HCF2 deficiency; HCF II deficiency; SERPIND1-RELATED CONDITION; susceptibility to thrombophilia due to heparin cofactor II deficiency; THPH10
Parent terms: is a autosomal dominant disease; is a thrombosis; is a thrombophilia
Evidence codes: IEA electronic annotation

Associated genes (2):
- serpind1.L (serpin peptidase inhibitor, clade D (heparin cofactor), member 1 L homeolog): implicated via orthology, IEA based on SERPIND1 (Hsa)
- serpind1.S (serpin peptidase inhibitor, clade D (heparin cofactor), member 1 S homeolog): implicated via orthology, IEA based on SERPIND1 (Hsa)
